Organism: Rattus norvegicus
Source: Rat Genome Database disease ontology annotations
Evidence codes: IEP expression pattern

Genes annotated directly (5):
- Ca14 (carbonic anhydrase 14): IEP PMID:24634117
- Ca2 (carbonic anhydrase 2): IEP PMID:17761013; IEP PMID:24634117
- Igf1 (insulin-like growth factor 1): IEP PMID:20404036
- Slc30a3 (solute carrier family 30 member 3): IEP PMID:24634117
- Slc39a13 (solute carrier family 39 member 13): IEP PMID:20859692

Further genes annotated to more specific terms (2):
Slc30a2, Slc39a4

Disease: Zinc Deficiency
A nutritional condition produced by a deficiency of zinc in the diet. Symptoms include growth and development problems, hair loss, diarrhea, impotence, eye and skin conditions, and loss of appetite. (mayoclinic.org)
Identifier: DOID:9003921
Parent terms: is a nutritional deficiency disease
Child terms with annotated genes: acrodermatitis enteropathica (1); Neonatal Zinc Deficiency due to Low Breast Milk Zinc (1)
